Fusarium sp.: curated Gene Ontology annotations
Source: UniProt-GOA
Evidence codes: ISS sequence or structural similarity

aldehyde dehydrogenase (NAD+) activity (molecular function, GO:0004029)
- LUC3 (Aldehyde dehydrogenase LUC3): enables, ISS

hydroxymethylglutaryl-CoA synthase activity (molecular function, GO:0004421)
- g431 (Hydroxymethylglutaryl coenzyme A synthase): enables, ISS

extracellular region (cellular component, GO:0005576)
- LUC8 (Secreted aspartic protease LUC8): located in, ISS
